Organism: Mus musculus
Source: Enrichr library TargetScan microRNA 2017
Set type: predicted targets of a microRNA
Resource: http://www.targetscan.org/

Genes (538):
Pheta2, Acp3, Slc25a36, Kif6, Wdr54, Plod3, Matn3, Nptn, Zfhx3, Cyria, Timp2, Gmeb2, Zfp532, Wars2, Tmem87b, Kcnq5, Phactr4, Osbpl7, Trabd, Arl10, Cd28, Atp7b, Maml3, Pdzd2, Agps,
Slc2a12, Mcam, Tmem242, Gfra3, Sub1, Kctd2, FCRL4, Cacna1i, Lef1, Egln1, Psen1, Art1, Srp72, Cxxc5, Slc38a7, Lmod1, Gnat1, Hook3, Mon1b, Rbbp9, Rai1, Clip1, St7l, Zfp580, Tnrc6a,
Naa15, Cdc50b, Sh3bp2, Gjc1, Il6st, Slc35e1, Adamts15, Cpox, Rnmt, Dlx1, Srsf4, Tph1, Bet1l, Cimap1d, Cd2, Rhpn2, C15ORF56, Ocln, Pitpnm2, Slc12a6, Atad1, Phtf1, KIAA1755, Calm1, Prkcd,
Natd1, Laptm5, Txndc16, Pear1, Camk1d, Dicer1, Smcr8, Ssh2, Galnt7, Tmem184b, Ppp3cb, Etnk1, Slc36a1, Yaf2, Phf21a, Slc25a10, Dbt, Ankrd45, Dgki, KRTAP4-5, Fam219b, Sephs1, Lrtm2, Otud3, Agbl5,
Maml1, Psap, Tfrc, Ccnd2, Ppp6r1, Jph3, Susd1, Chrna5, Itga6, Cd109, Wee1, Lrrc32, Smpd3, Acsl6, Klf6, Ubqlnl, Cldn18, Epb41l3, Scn1a, Lbh, Palm, Polr2d, Rapgef2, Setd1b, Tmem182,
Uck2, Map3k9, Cyp26b1, Tnpo1, Gabre, Creb3l2, Slc7a1, CYP2F1, Ptprj, Rrp15, Scin, Fkbp8, Lhfpl3, Plag1, Rnf14, Mapk8ip3, Lman2, Kctd12, Xrra1, Sh3pxd2a, Efnb2, Ermap, Tmem200b, Lrp8, Runx1,
Ccdc184, Cep63, Ube2ql1, Atxn1, Ankmy2, Ctnna2, Ppm1a, Rnf128, Onecut2, Ubxn10, Wscd2, Islr2, Bivm, Tceanc2, Yars1, Tia1, Echs1, Wars1, Snrk, Itgb8, Ctdsp1, Fbxl18, Tox, Chsy1, Septin8,
Elmo2, Hlcs, Eif4ebp2, Kcne2, Lgalsl, Frs2, C1qa, Slc22a17, Stat5b, Cd74, Arid1b, Spata2, Rarg, Stx3, Capn5, Dnajc27, Kcnh3, Stx1a, Smc1b, Mcfd2, Kcnk5, Dnajc5, Anks6, Ccdc106, Dock8,
Gpr162, Alpk3, Tuft1, Oxct1, Clip2, Sprn, Aak1, Stk40, Msantd3, Lrig3, Nomo1, Aven, Ric8b, Myd88, Nf1, Vav2, Apbb2, Snx6, Slc38a12, Ffar2, Nfatc4, LINC01465, Matn1, Dnal1, Senp8,
Sepsecs, Ankrd23, Abhd2, Mtss2, Hspa12a, Dsc2, Crebrf, Guca1b, Gnb3, Eml1, Sall2, Lad1, Arhgap44, Erc2, Nsl1, Htr7, Snx27, Usp48, Ccdc142, Notch2, Mro, Shisal1, Stk39, Ago4, Atp9a,
Slc38a1, Foxp4, Adora2b, Cenpn, Lbr, Tax1bp3, Prr14l, Sh3glb1, Kpna1, Mre11a, Aadacl3, Ddhd1, Ak1, Prpf4b, Faxc, Tusc2, Ccng2, Edn2, Fbxo32, Uqcc1, Bicral, Steap2, Ubxn2b, TRIM74, Kdm6b,
FRMD1, Srgap1, Lce3e, Dcaf5, Lrch4, Mesd, Arid5b, Mapk1, Foxp2, Slc15a2, Arb2a, Sel1l, Rem2, Agfg1, Man1c1, Rhag, Hoxb5, Phf24, Dido1, Cops2, Stn1, Prss27, Wscd1, Ireb2, Adcy5,
Atp6v0a1, Ascl4, Abhd5, Slc8b1, Ppp1r9b, Ark2c, Arrb2, Tmem50b, Man1a, Rorc, Map3k7cl, Homez, Cadm4, Scrt1, Ptpru, Nedd4, Hhla1, Celsr3, Gemin7, Elk1, Ttc7, Bcl9l, Pank2, Kif1c, Zbtb8b,
Tmem120b, Pop4, Pcsk2, Elovl5, Ptprt, Marveld1, Ppp1r12b, Gpd2, Avl9, Mob3b, Phf20, Syp, Celf1, Tbc1d5, Rab11fip1, Celf4, Prkar1a, Ndst1, Adgra2, Nfatc1, Rimbp2, Stxbp4, Cmc1, Trip13, Metap2,
Ide, Mbnl3, Btg1, Bdnf, Marchf4, NOMO2, Caskin2, Snx13, Amd1, Tmem174, Cplx1, Smad5, Agfg2, Igf2bp1, ZNF862, Ptma, Klhl8, Fbxo28, Stk4, Acvr1c, Ces1g, TRIM73, Arhgef9, Pmp22, Map7d2,
Chml, Flnc, Cdc42se1, Fbrsl1, Sf3b3, Tmbim1, Robo1, Sim2, Ssh1, Lpin1, Ptgfrn, Rspo4, Epm2a, Tmem164, Slc25a16, Rnd3, Itga2, Syt6, Smtn, Aldh1a3, Tmem106b, C17ORF67, Nubp2, Taf4, Dbndd1,
Bcr, Atxn1l, Nfix, Hdac4, Smim7, Parp10, Tmem154, Rcc2, Tbc1d2b, Zdhhc8, Celf5, Ndor1, Nfasc, Cnot6, Bhlhe40, Kat6a, Epb42, Cbx2, Slc49a4, Cntd1, Ferry3, Dync1i1, Slc15a4, Sspn, Tomm20,
Gigyf1, Zbtb40, Apba2, Ak2, SCD5, Prr18, Neurl1b, Jade2, Mapt, Olig2, Chd5, Sptb, Setbp1, Ctdspl2, Lmo4, Pygo2, Nxf1, Trarg1, Cyb561d1, Atp2a3, Mvb12b, Bcorl1, Fam3d, Kcnj11, Eftud2,
KIAA1211, Myo1a, Lamtor1, Zfp14, Cplx2, Nox4, Mtus1, Cyb561, Atp1a3, Nhlh2, Six4, Timp3, Slc6a6, Smad9, Phlpp2, Ube2k, Ints14, Pogk, Ajap1, Kat6b, Dlg4, Adarb1, Tbc1d14, Nsd3, Stmn4,
Jph4, Asb1, Pla2g5, C2cd4b, Grm4, Klhl20, Dctd, Lonrf1, Hcrtr1, Naa38, Pgap2, Vash1, Fam107b, NOMO3, Neil3, Hif1an, Arhgap23, Mrpl30, Mars1, Phka1, Hdac10, Hpca, Arrdc3, Pfkfb2, Kif21b,
Arhgef12, Ldlrad2, Lamp5, Chmp4b, Cd47, Pik3c2b, Sytl4, Mlf1, Gpc6, Cep170b, Siah3, Ankrd6, Zfp536, Arpc4, Ift81, Aacs, ZNF469, Kat14, Stk35, F7, Iffo2, Trim45, Col1a1, Npas3, Rbl1,
Bod1, Rassf1, Evc2, Rgs16, Tet3, Pcyt1b, Trim33, Abl2, Fhip2b, Xiap, Calm2, Gpx3, Mrps18a

Set: mmu-miR-483
